# icosanoid metabolic process

Organism: Homo sapiens
Source: Gene Ontology annotations
Aspect: biological process
Evidence codes: IDA direct assay; IEA electronic annotation; NAS non-traceable author statement; TAS traceable author statement

The chemical reactions and pathways involving icosanoids, any of a group of C20 polyunsaturated fatty acids.

Genes annotated directly (8):
- DAGLB (diacylglycerol lipase beta): involved in, IEA
- TBXAS1 (thromboxane A synthase 1): involved in, IDA PMID:17459323; TAS
- CYP2J2 (cytochrome P450 family 2 subfamily J member 2): involved in, IDA PMID:19737933; TAS PMID:8631948
- PLA2G4A (phospholipase A2 group IVA): involved in, NAS PMID:9430701
- PTGIS (prostaglandin I2 synthase): involved in, IDA PMID:15115769; TAS
- CYP2S1 (cytochrome P450 family 2 subfamily S member 1): involved in, IDA PMID:21068195
- ALOX5 (arachidonate 5-lipoxygenase): involved in, IEA
- ALOX15B (arachidonate 15-lipoxygenase type B): involved in, IEA

Genes annotated directly: involved in, TAS (4):
CYP4F2 CYP4F22 CYP4F3 CYP4F8

Further genes annotated to more specific terms (99):
- ABCC1 (ATP binding cassette subfamily C member 1 (ABCC1 blood group))
- ABCC10 (ATP binding cassette subfamily C member 10)
- ABHD12 (abhydrolase domain containing 12, lysophospholipase)
- ABHD6 (abhydrolase domain containing 6, acylglycerol lipase)
- ACOX1 (acyl-CoA oxidase 1)
- AKR1B1 (aldo-keto reductase family 1 member B)
- AKR1C1 (aldo-keto reductase family 1 member C1)
- AKR1C2 (aldo-keto reductase family 1 member C2)
- AKR1C3 (aldo-keto reductase family 1 member C3)
- AKR1C4 (aldo-keto reductase family 1 member C4)
- ALOX12 (arachidonate 12-lipoxygenase, 12S type)
- ALOX12B (arachidonate 12-lipoxygenase, 12R type)
- ALOX15 (arachidonate 15-lipoxygenase)
- ALOX5AP (arachidonate 5-lipoxygenase activating protein)
- ALOXE3 (arachidonate epidermal lipoxygenase 3)
- AWAT1 (acyl-CoA wax alcohol acyltransferase 1)
- CAMP (cathelicidin antimicrobial peptide)
- CASP1 (caspase 1)
- CBR1 (carbonyl reductase 1)
- CD74 (CD74 molecule)
- CES2 (carboxylesterase 2)
- CPA1 (carboxypeptidase A1)
- CTHRC1 (collagen triple helix repeat containing 1)
- CYP1A1 (cytochrome P450 family 1 subfamily A member 1)
- CYP1A2 (cytochrome P450 family 1 subfamily A member 2)
- CYP1B1 (cytochrome P450 family 1 subfamily B member 1)
- CYP2A13 (cytochrome P450 family 2 subfamily A member 13)
- CYP2A6 (cytochrome P450 family 2 subfamily A member 6)
- CYP2A7 (cytochrome P450 family 2 subfamily A member 7)
- CYP2B6 (cytochrome P450 family 2 subfamily B member 6)
- CYP2C18 (cytochrome P450 family 2 subfamily C member 18)
- CYP2C19 (cytochrome P450 family 2 subfamily C member 19)
- CYP2C8 (cytochrome P450 family 2 subfamily C member 8)
- CYP2C9 (cytochrome P450 family 2 subfamily C member 9)
- CYP2D6 (cytochrome P450 family 2 subfamily D member 6 (gene/pseudogene))
- CYP2D7 (cytochrome P450 family 2 subfamily D member 7 (gene/pseudogene))
- CYP2E1 (cytochrome P450 family 2 subfamily E member 1)
- CYP2F1 (cytochrome P450 family 2 subfamily F member 1)
- CYP2U1 (cytochrome P450 family 2 subfamily U member 1)
- CYP4A11 (cytochrome P450 family 4 subfamily A member 11)
- CYP4A22 (cytochrome P450 family 4 subfamily A member 22)
- CYP4F11 (cytochrome P450 family 4 subfamily F member 11)
- CYP4F12 (cytochrome P450 family 4 subfamily F member 12)
- CYP4Z1 (cytochrome P450 family 4 subfamily Z member 1)
- DAGLA (diacylglycerol lipase alpha)
- DPEP1 (dipeptidase 1)
- DPEP2 (dipeptidase 2)
- DPEP3 (dipeptidase 3)
- EPHX1 (epoxide hydrolase 1)
- FAAH (fatty acid amide hydrolase)
- FAAH2 (fatty acid amide hydrolase 2)
- FADS1 (fatty acid desaturase 1)
- GGT1 (gamma-glutamyltransferase 1)
- GGT2P (gamma-glutamyltransferase 2, pseudogene)
- GGT3P (gamma-glutamyltransferase 3 pseudogene)
- GGT5 (gamma-glutamyltransferase 5)
- GGT6 (gamma-glutamyltransferase 6)
- GGT7 (gamma-glutamyltransferase 7)
- GGTA1 (glycoprotein alpha-galactosyltransferase 1 (inactive))
- GGTLC1 (gamma-glutamyltransferase light chain 1)
- GGTLC2 (gamma-glutamyltransferase light chain 2)
- GGTLC3 (gamma-glutamyltransferase light chain family member 3)
- GPX1 (glutathione peroxidase 1)
- GPX4 (glutathione peroxidase 4)
- GSTA1 (glutathione S-transferase alpha 1)
- GSTM1 (glutathione S-transferase mu 1)
- GSTP1 (glutathione S-transferase pi 1)
- HPGD (15-hydroxyprostaglandin dehydrogenase)
- HPGDS (hematopoietic prostaglandin D synthase)
- LTA4H (leukotriene A4 hydrolase)
- LTC4S (leukotriene C4 synthase)
- MAPKAPK2 (MAPK activated protein kinase 2)
- MGLL (monoglyceride lipase)
- MGST2 (microsomal glutathione S-transferase 2)
- MGST3 (microsomal glutathione S-transferase 3)
- MIF (macrophage migration inhibitory factor)
- NAIP (NLR family apoptosis inhibitory protein)
- NLRC4 (NLR family CARD domain containing 4)
- PLA2G10 (phospholipase A2 group X)
- PLA2G1B (phospholipase A2 group IB)
- PLA2G2F (phospholipase A2 group IIF)
- PLA2G4B (phospholipase A2 group IVB)
- PLA2G4C (phospholipase A2 group IVC)
- PLA2G5 (phospholipase A2 group V)
- PNPLA8 (patatin like domain 8, phospholipase A2)
- PRG3 (proteoglycan 3, pro eosinophil major basic protein 2)
- PRXL2B (peroxiredoxin like 2B)
- PTGDS (prostaglandin D2 synthase)
- PTGES (prostaglandin E synthase)
- PTGES2 (prostaglandin E synthase 2)
- PTGES3 (prostaglandin E synthase 3)
- PTGR1 (prostaglandin reductase 1)
- PTGR2 (prostaglandin reductase 2)
- PTGR3 (prostaglandin reductase 3)
- PTGS1 (prostaglandin-endoperoxide synthase 1)
- PTGS2 (prostaglandin-endoperoxide synthase 2)
- PYCARD (PYD and CARD domain containing)
- SIGMAR1 (sigma receptor chaperone 1)
- TNFRSF1A (TNF receptor superfamily member 1A)

Identifier: GO:0006690
Synonyms: eicosanoid metabolic process; eicosanoid metabolism; icosanoid metabolism
Parent terms: is a carboxylic acid metabolic process
Child terms with annotated genes: leukotriene metabolic process (34); prostanoid metabolic process (37); arachidonate metabolic process (61); lipoxygenase pathway (10); icosanoid biosynthetic process (49)
